Set: TBK1
Species: Homo sapiens
Database: Enrichr library BioPlex 2017
Set type: proteins that physically interact with the named protein or belong to its complex
Resource: http://bioplex.hms.harvard.edu/

Genes (15):
APBA3, TXLNA, STX11, IKBKG, TRAF1, BBOX1, STX12, CALCOCO2, TRIM10, STX19, TRAF2, STX3, TXLNB, HIF1AN, PLK1
